# Unchar-9 iModulon

Organism: Pseudomonas putida KT2440
Source: iModulonDB, dataset precise321
Method: independent component analysis of an RNA expression compendium
Expression variance explained: 0.61%

Member genes:
- PP_0153: hypothetical protein [Function unknown]
- PP_4615: conserved membrane protein of unknown function [Function unknown]

Function: Unknown
Category: Uncharacterized
